9-ANTHROIC ACID
Homo sapiens, DGIdb

Targets (5):
- ANO1 (anoctamin 1): blocker; GuideToPharmacology
- CLCN1 (chloride voltage-gated channel 1): blocker; GuideToPharmacology
- CYP1A2 (cytochrome P450 family 1 subfamily A member 2): DTC
- HSD17B10 (hydroxysteroid 17-beta dehydrogenase 10): DTC
- JUN (Jun proto-oncogene, AP-1 transcription factor subunit): DTC
